Organism: Danio rerio
Source: Gene Ontology annotations
Aspect: molecular function
Evidence codes: IBA biological aspect of ancestor

Genes annotated directly (1):
- slc6a2 (solute carrier family 6 member 2): enables, IBA

GO term: norepinephrine:sodium symporter activity
Enables the transfer of a solute or solutes from one side of a membrane to the other according to the reaction: norepinephrine(out) + Na+(out) + Cl-(out) = norepinephrine(in) + Na+(in) + Cl-(in).
Identifier: GO:0005334
Synonyms: levarterenol transporter activity; noradrenaline transporter activity; norepinephrine transmembrane transporter activity; norepinephrine:sodium:chloride symporter activity; sodium/norepinephrine symporter activity
Parent terms: is a monoamine transmembrane transporter activity; is a sodium:chloride symporter activity
